potassium channel complex
Homo sapiens, miEAA, miRPathDB GO Cellular component mature

microRNAs (4):
- hsa-miR-133a-3p
- hsa-miR-133b
- hsa-miR-507
- hsa-miR-557
